GO term: response to heat
Species: Pseudomonas aeruginosa PAO1
Database: Gene Ontology annotations
Description: Any process that results in a change in state or activity of a cell or an organism (in terms of movement, secretion, enzyme production, gene expression, etc.) as a result of a heat stimulus, a temperature stimulus above the optimal temperature for that organism.
Identifier: GO:0009408
Parent terms: is a response to stress; is a response to temperature stimulus
Child terms with annotated genes: cellular response to heat (11)
Aspect: biological process
Evidence codes: IBA biological aspect of ancestor; IEA electronic annotation

Genes annotated directly (6):
- clpB (chaperone protein ClpB): involved in, IEA
- dnaJ (molecular chaperone DnaJ): involved in, IEA
- groEL (molecular chaperone GroEL): involved in, IBA
- htpG (chaperone protein HtpG): involved in, IBA
- PA1068 (heat shock protein): involved in, IBA
- rpoH (RNA polymerase sigma factor RpoH): involved in, IEA

Further genes annotated to more specific terms (10):
- PA0779 (ATP-dependent protease)
- PA2371 (ClpA/B-type protease)
- PA0011 (lipid A biosynthesis lauroyl acyltransferase)
- PA1662 (ClpA/B-type protease)
- clpA (ATP-binding protease component ClpA)
- PA0459 (chaperone protein ClpB)
- PA5195 (heat shock protein)
- PA3365 (chaperone)
- lon (Lon protease)
- PA2725 (chaperone)
